mitochondrial neurodevelopmental disorder with abnormal movements and lactic acidosis, with or without seizures
Danio rerio, Alliance of Genome Resources disease annotations

An autosomal recessive intellectual developmental disorder characterized by delayed psychomotor development, intellectual disability, and abnormal motor function, including hypotonia, dystonia, ataxia, and spasticity that has material basis in homozygous or compound heterozygous mutation in the WARS2 gene on chromosome 1p12.

Identifier: DOID:0070751
Synonyms: mitochondrial neurodevelopmental disorder with abnormal movements and lactic acidosis and with or without seizures; NEMMLAS; NEURODEVELOPMENTAL DISORDER, MITOCHONDRIAL, WITH ABNORMAL MOVEMENTS AND LACTIC ACIDOSIS, WITH OR WITHOUT SEIZURES
Parent terms: is a autosomal recessive intellectual developmental disorder
Evidence codes: IEA electronic annotation

Associated genes (1):
- wars2 (tryptophanyl tRNA synthetase 2, mitochondrial): implicated via orthology, IEA based on WARS2 (Hsa)
